carcinoma, squamous cell; esophageal neoplasms;
Homo sapiens, Harmonizome dataset GAD Gene-Disease Associations

disease cluster belonging to disease group cancer (Genetic Association Database)

Set type: disease
Association: gene-disease associations curated from genetic association studies
Measurement: genetic association by data aggregation from genome-wide association and other genetic association studies

Genes (18):
GSTP1, NAT2, MTHFR, CCND1, ADH1B, TP53, OGG1, EGF, ERCC2, CDKN2A, ALDH2, CYP2E1, CYP1A1, PTGS2, XRCC1, QTMAN, MMP9, TMPRSS11A
